Hyperoxia
Homo sapiens, DisGeNET, all sources

UMLS: C0242706
Class: Sign or Symptom

Score 0.3 or more (3):
- CYP1A1 (cytochrome P450 family 1 subfamily A member 1)
- AHR (aryl hydrocarbon receptor)
- TNFRSF1A (TNF receptor superfamily member 1A)

Score 0.1 to 0.3 (41):
CDKN1A, AGER, ALOX5, ALOX5AP, FAS, ARG1, ARG2, ASL, ASS1, BDNF, BMP4, BNIP3, CDK4, ACE, NQO1, EDN1, GOT1, IGFBP2, IL6, IL18, MMP2, MMP9, MT3, MT-CYB, NOS3,
PDGFRA, PDGFRB, PLAU, PLCD1, SFTPB, SFTPC, SFTPD, SOD2, TGFB1, TIMP1, TTPA, FADD, CFLAR, CCN4, PDPN, SFTPA1

Score below 0.1, mostly text-mined (6):
BCL2L1, HIF1A, IKBKB, IL1B, JUN, TNF
